MP:0000890 thin cerebellar molecular layer
Mus musculus, Enrichr library MGI Mammalian Phenotype 2017

Set type: genes associated with a phenotype

Genes (20):
- Afg3l2 (AFG3-like AAA ATPase 2)
- Cend1 (cell cycle exit and neuronal differentiation 1)
- Ip6k3 (inositol hexaphosphate kinase 3)
- Cacna1a (calcium channel, voltage-dependent, P/Q type, alpha 1A subunit)
- Bmi1 (Bmi1 proto-oncogene, polycomb ring finger)
- Grin2c (glutamate receptor, ionotropic, NMDA2C (epsilon 3))
- Ank3 (ankyrin 3, epithelial)
- Grid2 (glutamate receptor, ionotropic, delta 2)
- Mapk8ip2 (mitogen-activated protein kinase 8 interacting protein 2)
- Sptbn2 (spectrin beta, non-erythrocytic 2)
- Atm (ataxia telangiectasia mutated)
- Map1a (microtubule-associated protein 1 A)
- Rora (RAR-related orphan receptor alpha)
- Skor2 (SKI family transcriptional corepressor 2)
- Foxp2 (forkhead box P2)
- Klhl1 (kelch-like 1)
- Thrb (thyroid hormone receptor beta)
- Neurod4 (neurogenic differentiation 4)
- Prnp (prion protein)
- Atp2b2 (ATPase, Ca++ transporting, plasma membrane 2)
